ITGB4 (Homo sapiens): relations recorded in curated interaction databases

ITGB4 interacts with ADAM30 (BioGRID) [PMID 33961781]; ADAMTSL4 (IntAct/BioGRID) [PMID 32296183]; ALOX12 (BIND/IntAct/BioGRID/HPRD) [PMID 10727209, 26037302]; APEX1 (BioGRID) [PMID 28986522]; APPBP2 (IntAct/BioGRID) [PMID 32296183]; ARRDC3 (IntAct/BioGRID) [PMID 20603614]; ATF2 (IntAct/BioGRID) [PMID 22304920]; ATXN1 (IntAct/BioGRID/HPRD) [PMID 16713569]; BAG6 (IntAct/BioGRID) [PMID 26496610]; BRD4 (IntAct) [PMID 22761572]; BRICD5 (BioGRID) [PMID 33961781]; CADM1 (IntAct) [PMID 21880726]; CBL (BioGRID) [PMID 36470425]; CD151 (IntAct/BioGRID/HPRD) [PMID 10811835, 33961781]; CD9 (HPRD) [PMID 10711425]; CFTR (IntAct/BioGRID) [PMID 26618866, 31324722]; CLCA1 (HPRD) [PMID 12110680, 14512419, 15987802]; CLCA2 (HPRD) [PMID 12110680, 14512419, 15987802]; CLEC2B (BioGRID) [PMID 33961781]; COL17A1 (BioGRID/HPRD) [PMID 9087447, 9500991, 9660880, 12482924]; CST11 (BioGRID) [PMID 33961781]; CSTF3 (BioGRID) [PMID 35831314]; CTBP1 (IntAct) [PMID 31041561]; CX3CL1 (IntAct) [PMID 24789099]; CYSRT1 (IntAct/BioGRID) [PMID 32296183].
ITGB4 interacts with DDR1 (BioGRID) [PMID 35831314]; DKKL1 (BioGRID) [PMID 33961781]; DST (BioGRID) [PMID 10637308, 12482924, 14517317, 19403692]; DYRK1A (BioGRID) [PMID 30979931]; ECEL1 (BioGRID) [PMID 33961781]; ECM1 (IntAct/BioGRID) [PMID 32296183]; EGFR (IntAct/BioGRID) [PMID 11684709, 24189400]; EIF6 (BioGRID/HPRD) [PMID 9374518]; ENPP2 (BioGRID) [PMID 21696367]; ERBB2 (HPRD) [PMID 9344587, 10744756, 11331299, 11375975]; ERBIN (BioGRID/HPRD) [PMID 11375975]; ETV5 (IntAct) [PMID 31585087]; FABP3 (IntAct) [PMID 20802519]; FAM24B (BioGRID) [PMID 33961781]; FLNA (IntAct) [PMID 15225631]; FYN (HPRD) [PMID 11684709]; GEMIN7 (IntAct/BioGRID) [PMID 26496610]; GPC1 (BioGRID) [PMID 27576135]; GRB2 (HPRD) [PMID 9171350]; GXYLT1 (BioGRID) [PMID 33961781]; HNRNPD (IntAct/BioGRID) [PMID 26496610]; HNRNPU (BioGRID) [PMID 22939629]; HOXA1 (IntAct/BioGRID) [PMID 32296183]; ILK (IntAct/BioGRID) [PMID 25852190]; ITGA3 (BioGRID) [PMID 16878156].
ITGB4 interacts with ITGA6 (BIND/IntAct/BioGRID/HPRD) [PMID 2649503, 7556090, 9660880, 10671376, 10711425, 10811835 and 7 more]; ITGB1 (BioGRID) [PMID 35831314]; JUP (BioGRID) [PMID 22939629]; KCNK1 (IntAct) [PMID 31585087]; KLC3 (IntAct/BioGRID) [PMID 26496610]; KPRP (IntAct/BioGRID) [PMID 32296183]; KRT31 (IntAct/BioGRID) [PMID 32296183]; KRT40 (IntAct/BioGRID) [PMID 32296183]; KRTAP1-1 (IntAct/BioGRID) [PMID 32296183]; KRTAP1-3 (IntAct/BioGRID) [PMID 32296183]; KRTAP10-7 (IntAct/BioGRID) [PMID 32296183]; KRTAP10-8 (IntAct/BioGRID) [PMID 32296183]; KRTAP10-9 (IntAct/BioGRID) [PMID 32296183]; KRTAP12-3 (IntAct/BioGRID) [PMID 32296183]; KRTAP15-1 (IntAct/BioGRID) [PMID 32296183]; KRTAP17-1 (IntAct/BioGRID) [PMID 32296183]; KRTAP2-3 (BioGRID) [PMID 32296183]; KRTAP2-4 (IntAct/BioGRID) [PMID 32296183]; KRTAP3-1 (IntAct/BioGRID) [PMID 32296183]; KRTAP4-2 (IntAct/BioGRID) [PMID 32296183]; KRTAP6-2 (IntAct/BioGRID) [PMID 32296183]; KRTAP6-3 (BioGRID) [PMID 32296183]; KRTAP9-2 (IntAct/BioGRID) [PMID 32296183]; KRTAP9-3 (IntAct/BioGRID) [PMID 32296183]; LAMA5 (HPRD) [PMID 10671376, 11733063].
ITGB4 interacts with LAMB1 (HPRD) [PMID 7721947, 10671376, 11733063]; LAMB2 (HPRD) [PMID 7721947, 10671376]; LAMC1 (BioGRID/HPRD) [PMID 7721947, 10671376, 11733063, 35831314]; LPAR1 (BioGRID) [PMID 21696367]; LRRC31 (BioGRID) [PMID 33005030]; MDFI (IntAct/BioGRID) [PMID 32296183]; MET (HPRD) [PMID 11733063, 14602071]; MID2 (IntAct/BioGRID) [PMID 32296183]; MTUS2 (IntAct/BioGRID) [PMID 32296183]; MUC5AC (BioGRID) [PMID 26751774]; MYF5 (IntAct/BioGRID) [PMID 32296183]; MYH13 (IntAct/BioGRID) [PMID 26496610]; MYO19 (IntAct/BioGRID) [PMID 26496610]; NAAA (BioGRID) [PMID 33961781]; NBPF19 (BioGRID) [PMID 32296183]; NEK4 (IntAct/BioGRID) [PMID 25798074]; NOTCH2NLA (BioGRID) [PMID 32296183]; NOTCH2NLC (IntAct) [PMID 32296183]; NT5DC3 (BioGRID) [PMID 35831314]; PLEC (IntAct/BioGRID/HPRD) [PMID 9247637, 9531560, 10525545, 11328943, 14517317, 19242489 and 1 more]; PLSCR4 (IntAct/BioGRID) [PMID 32296183]; POGLUT1 (BioGRID) [PMID 35831314]; POU2AF1 (IntAct/BioGRID) [PMID 32296183]; PPP2R3C (IntAct/BioGRID) [PMID 26496610]; PRKCA (HPRD) [PMID 10477766].
ITGB4 interacts with PRKCD (HPRD) [PMID 11389095]; PRKDC (IntAct) [PMID 26175416]; PTK2 (IntAct/HPRD) [PMID 12110680, 18814027, 27178753]; PTPN14 (IntAct) [PMID 22898364]; RIPK1 (BioGRID) [PMID 35831314]; RNMT (BioGRID) [PMID 35831314]; RXRA (BioGRID) [PMID 35831314]; S1PR2 (IntAct) [PMID 24851274]; S1PR3 (IntAct) [PMID 24851274]; SDC1 (BioGRID) [PMID 20181947]; SDC2 (BioGRID) [PMID 20181947]; SDC3 (BioGRID) [PMID 20181947]; SEL1L (BioGRID) [PMID 24324549]; SGTB (IntAct/BioGRID) [PMID 26496610]; SHC1 (BioGRID/HPRD) [PMID 7556090, 9171350, 11044453, 11733063, 35831314]; SIRPD (BioGRID) [PMID 33961781]; SKI (BioGRID) [PMID 25670202]; SMAD2 (IntAct/BioGRID) [PMID 18729074]; SMAD3 (IntAct/BioGRID) [PMID 18729074]; SOX2 (BioGRID) [PMID 34732716]; SREBF2 (IntAct/BioGRID) [PMID 20936779]; TAFAZZIN (BioGRID) [PMID 33961781]; TFAP2C (IntAct) [PMID 24835590]; TGM1 (IntAct/BioGRID) [PMID 32296183]; TGM2 (BioGRID) [PMID 27780825].
ITGB4 interacts with TGOLN2 (BioGRID) [PMID 35696571]; TNRC6A (IntAct/BioGRID) [PMID 26496610]; TOP3B (BioGRID) [PMID 35748872]; TRADD (BioGRID) [PMID 35831314]; TRIP6 (IntAct/BioGRID) [PMID 32296183]; VCP (IntAct/BioGRID) [PMID 26496610]; VIM (HPRD) [PMID 12441134]; VIRMA (BioGRID) [PMID 29507755]; XRCC1 (BioGRID) [PMID 26751774]; YES1 (HPRD) [PMID 11684709]; YWHAB (HPRD) [PMID 12919677]; YWHAQ (HPRD) [PMID 12919677].
ITGB4 is in a complex with CD151 (CORUM) [PMID 10811835]; CD9 (CORUM) [PMID 10711425]; FYN (CORUM) [PMID 11684709]; GRB2 (CORUM) [PMID 7556090]; ITGA6 (IntAct/CORUM) [PMID 2649503, 7556090, 10671376, 10711425, 10811835, 11684709 and 4 more]; LAMA5 (CORUM) [PMID 7556090, 10671376]; LAMB1 (CORUM) [PMID 10671376]; LAMB2 (CORUM) [PMID 10671376]; LAMC1 (CORUM) [PMID 10671376]; MET (CORUM) [PMID 23212923]; S1PR1 (CORUM) [PMID 23212923]; SHC1 (CORUM) [PMID 7556090].